Gene list: MAPKAPK2
Organism: Homo sapiens
Source: Harmonizome dataset PhosphoSitePlus Substrates of Kinases
Set type: kinase
Association: substrate-kinase associations from low-throughput or high-throughput phosphoproteomics data
Measurement: association by data aggregation
mitogen-activated protein kinase-activated protein kinase 2. This gene encodes a member of the Ser/Thr protein kinase family. This kinase is regulated through direct phosphorylation by p38 MAP kinase. In conjunction with p38 MAP kinase, this kinase is known to be involved in many cellular processes including stress and inflammatory responses, nuclear export, gene expression regulation and cell proliferation. Heat shock protein HSP27 was shown to be one of the substrates of this kinase in vivo. Two transcript variants encoding two different isoforms have been found for this gene. [provided by RefSeq, Jul 2008] (NCBI Entrez Gene Database, 9261)
Link: http://www.ncbi.nlm.nih.gov/gene/9261

Genes (39):
AATF, AGO2, AKT1, ALOX5, ARPC5, BAG2, BCL2L1, BECN1, CDC25B, CDC25C, CREB1, DDX5, EEF2K, HNRNPA0, HSF1, HSPB1, KRT18, KRT20, LIMK1, LPCAT2, LSP1, MAPKAPK2, MDM2, PARN, PFKFB3,
PIAS1, PLK1, RCSD1, RPS6KA3, RTN4, SRF, TH, TP53, TRIM28, TRIM29, TSC2, YWHAZ, ZFP36, ZFP36L1
